Organism: Rattus norvegicus
Source: Gene Ontology annotations
Aspect: molecular function
Evidence codes: IBA biological aspect of ancestor; IEA electronic annotation

Genes annotated directly (1):
- Esd (esterase D): enables, IEA; IBA

GO term: S-formylglutathione hydrolase activity
Catalysis of the reaction: S-formylglutathione + H2O = formate + glutathione + H+.
Identifier: GO:0018738
Parent terms: is a thiolester hydrolase activity
